# Central Nervous System Neoplasms

Organism: Homo sapiens
Source: Harmonizome dataset CTD Gene-Disease Associations
Set type: disease
Association: gene-disease associations by manual literature curation
Measurement: association by literature curation

Genes (30):
INA, ABCB1, ERBB2, DUSP4, H2AX, CASP3, BCL2, TFAP2A, MGMT, FAS, CDKN1A, S100P, PRC1, BCL2L1, BAX, FYN, MT1X, PMP22, FOXF2, SMAD2, PDE4B, ABCC1, TNF, UBE2C, TAGLN,
DOK4, FDFT1, KCNAB2, DHFR, PARP1

Link: http://ctdbase.org/detail.go?type=disease&acc=MESH:D016543
